# ZNF587 (zinc finger protein 587)

Organism: Homo sapiens
Source: ChEA3 tissue library, colon
Content: genes co-expressed with the factor in samples of this tissue

Co-expressed genes (300):
ZNF320, ENOSF1, MPV17L, MAPKAPK5, STAG3L3, GTF2IRD2, GK5, MAVS, DGKH, LRIG2, CATSPER2, ZNF440, GATAD1, NPHP3, DMAC2L, ZNF780B, MDM4, TRIM56, ACOT11, TRIM52, GOLGA2P5, GABPB2, ATP6V0A2, ZNF264, UBN2,
SLC25A16, PPIP5K2, RPP14, ZNF8, ZNF562, USP33, MAP3K13, KCNC4, NPIPB4, PLEKHA5, LRRC37A2, ZNF506, ZNF621, STAG3L2, ZFP14, ZNF514, SFT2D2, PPIP5K1, ZNF814, PEX26, N4BP2L2, SIRT5, CCDC125, CBFA2T2, VPS53,
XIAP, TRMT9B, FBXL20, NCBP3, GPALPP1, RRN3P1, ZNF774, SPPL2A, TYW5, ZNF224, TLCD2, FRK, DAPK2, KIAA1328, PDE6A, HYPK, HELB, MYORG, AACS, ABHD18, ZNF605, PAN3, ADAMTSL3, ZNF765, SZT2,
ZNF44, FSIP2, SMG1, ZNF26, MED28, LRCH3, SCAND2P, ZNF891, AGO3, TMEM212, SPG11, GFOD2, RPS6KA5, ATXN3, RP11-568K15.1, PEAK1, SBF2, ZBTB37, TRIM66, YIPF4, ZNF844, LYRM7, IRGQ, RABGAP1L, ZNF766,
PUS7L, ODF2L, GPR82, CYB5R5, SECISBP2, TMEM192, SACK1F, ZNF83, PHACTR4, ZNF527, CFLAR, DNAH7, GOLGA6L9, WDPCP, HEMK1, FAM228B, GEN1, ZNF347, SCO1, MLANA, KLF8, RP11-124L9.2, ZNF431, AVL9, RASEF,
MAB21L3, TMEM45A, RNF115, USP54, DBT, ZNF445, GTF2IRD2B, ZNF101, CFAP54, ZSCAN30, INTS6, PLCE1, TMEM106B, CYSLTR1, MARVELD2, PPARA, ALPK1, TFDP2, ZNF554, HTN3, NEDD4, SMAD2, TMEM182, MIPOL1, ZNF169,
HCAR1, METTL21A, KCNB1, SLC35E3, PLEKHA1, RP11-307A17.2, TMEM68, DISP2, ZBTB8A, ATP9B, RAD51D, RPAP2, ASB3, DNAJC16, FAM241A, UGT8, KPNA5, C15orf40, CICP27, FTO, SLC35A3, ZNF37BP, ZNF793, ZNF611, MORC4,
DPY19L3, PTGR2, CLN5, ASTN2, RP11-10O17.1, SLC60A2, POC1B, PDE4DIP, ZNF432, INTU, FAM227A, SCAF11, HNRNPA1P54, ZNF383, ZKSCAN1, S100PBP, ARFGEF1, CSPG4P12, MSH5, WDR31, ZNF788P, KYNU, POLR2J3, ZNF283, ICE2,
SSTR2, NRDE2, SFXN2, TARBP1, FARP2, ZNF675, AL023806.1, USP8, ZNF419, CAPS, WDR73, EYS, ANGEL2, XPNPEP3, SANBR, POU5F2, PLEKHH1, OLA1P3, ZNF850, POLR2J2, ZNF500, ZBTB8B, CCDC122, HTN1, TRUB2,
ATP10B, DNAJC10, PIK3C3, SLC15A2, RP11-169L17.3, UNC80, USP49, ZNF486, EXOSC6, CYP20A1, NFX1, ZNF70, CACNA1D, MYLK3, ARL17A, MTO1, WDR59, CA5A, NPFFR1, ORC4, PGBD4, MRNIP, ZNF713, PGPEP1, DPY19L2P2,
PIAS2, NUDT4, SAG, SULT1B1, ZNF160, SHISA9, RNF125, ORC2, TEX9, ZNF470, P2RX5-TAX1BP3, C8orf44, RAB21, ARID1B, NDUFS1, SDHC, LIN28A, HERC2P9, ZNF808, COX18, CCDC30, CEP43, RSKR, LCLAT1, STK33,
PDP2, ZNF33B, CCDC144A, SRGAP1, ZNF791, YWHAQP5, FNTA, KLRD1, ARIH1, TRPM7, ALDH7A1, LDHAL6CP, ADAM32, ZNF726, ZNF549, STAG3L5P, HERC4, TSPAN10, LRRC57, CEP89, AL354822.1, SOD2, NANOG, PXMP4, PHKB
